Relations of Homo sapiens EVC2 in curated interaction databases, through Pathway Commons

EVC2 interacts with ACBD3 (IntAct/BioGRID) [PMID 26638075]; ACSL3 (IntAct/BioGRID) [PMID 26638075]; ACTR2 (IntAct/BioGRID) [PMID 26638075]; AHCY (IntAct/BioGRID) [PMID 26638075]; ALDH3A2 (IntAct/BioGRID) [PMID 26638075]; ANKLE2 (IntAct/BioGRID) [PMID 26638075]; ATP6AP1 (IntAct/BioGRID) [PMID 26638075]; ATP6AP2 (IntAct/BioGRID) [PMID 26638075]; BAG2 (IntAct/BioGRID) [PMID 26638075]; BANF1 (BioGRID) [PMID 19759913]; BCAP31 (IntAct/BioGRID) [PMID 26638075]; CAMLG (IntAct/BioGRID) [PMID 26638075]; CCDC47 (IntAct/BioGRID) [PMID 26638075]; CDC37 (IntAct/BioGRID) [PMID 26638075]; CDKAL1 (IntAct/BioGRID) [PMID 26638075]; CKAP4 (IntAct/BioGRID) [PMID 26638075]; CLCC1 (IntAct/BioGRID) [PMID 26638075]; CYP51A1 (IntAct/BioGRID) [PMID 26638075]; DCAF10 (BioGRID) [PMID 37689310]; DCAF11 (BioGRID) [PMID 37689310]; DDRGK1 (IntAct/BioGRID) [PMID 26638075]; DHRS7 (IntAct/BioGRID) [PMID 26638075]; DNAJC7 (IntAct/BioGRID) [PMID 26638075]; EMC2 (IntAct/BioGRID) [PMID 26638075]; EMD (IntAct/BioGRID) [PMID 26638075].
EVC2 interacts with ESYT1 (IntAct/BioGRID) [PMID 26638075]; FKBP8 (IntAct/BioGRID) [PMID 26638075]; FNDC3A (IntAct/BioGRID) [PMID 26638075]; GLMN (IntAct/BioGRID) [PMID 26638075]; GRM5 (IntAct/BioGRID) [PMID 26638075]; GYS1 (IntAct/BioGRID) [PMID 26638075]; HMOX2 (IntAct/BioGRID) [PMID 26638075]; HSPBP1 (IntAct/BioGRID) [PMID 26638075]; ISOC1 (IntAct/BioGRID) [PMID 26638075]; JPH1 (IntAct/BioGRID) [PMID 26638075]; LBR (IntAct/BioGRID) [PMID 26638075]; LMBR1L (IntAct/BioGRID) [PMID 26638075]; MACO1 (IntAct/BioGRID) [PMID 26638075]; MAGT1 (IntAct/BioGRID) [PMID 26638075]; MLXIPL (IntAct/BioGRID) [PMID 26638075]; MOGS (IntAct/BioGRID) [PMID 26638075]; NDC1 (IntAct/BioGRID) [PMID 26638075]; NSDHL (IntAct/BioGRID) [PMID 26638075]; NUDC (IntAct/BioGRID) [PMID 26638075]; NUDCD2 (IntAct/BioGRID) [PMID 26638075]; NUDCD3 (IntAct/BioGRID) [PMID 26638075]; NUP155 (IntAct/BioGRID) [PMID 26638075]; PGRMC2 (IntAct/BioGRID) [PMID 26638075]; PLD3 (IntAct/BioGRID) [PMID 26638075]; POR (IntAct/BioGRID) [PMID 26638075].
EVC2 interacts with PREB (IntAct/BioGRID) [PMID 26638075]; PTPN1 (IntAct/BioGRID) [PMID 26638075]; RABL3 (IntAct/BioGRID) [PMID 26638075]; RPN1 (IntAct/BioGRID) [PMID 26638075]; SCFD1 (IntAct/BioGRID) [PMID 26638075]; SEC11A (IntAct/BioGRID) [PMID 26638075]; SEC24B (IntAct/BioGRID) [PMID 26638075]; SEC63 (IntAct/BioGRID) [PMID 26638075]; SLC33A1 (IntAct/BioGRID) [PMID 26638075]; SMAD9 (BIND/IntAct/BioGRID/HPRD) [PMID 15231748]; SMPD4 (IntAct/BioGRID) [PMID 26638075]; SOAT1 (IntAct/BioGRID) [PMID 26638075]; SPCS2 (IntAct/BioGRID) [PMID 26638075]; SPCS3 (IntAct/BioGRID) [PMID 26638075]; SRPRA (IntAct/BioGRID) [PMID 26638075]; SRPRB (IntAct/BioGRID) [PMID 26638075]; ST7 (IntAct/BioGRID) [PMID 26638075]; STIM1 (IntAct/BioGRID) [PMID 26638075]; STIP1 (IntAct/BioGRID) [PMID 26638075]; STT3B (IntAct/BioGRID) [PMID 26638075]; STUB1 (IntAct/BioGRID) [PMID 26638075]; STX5 (IntAct/BioGRID) [PMID 26638075]; SUGT1 (IntAct/BioGRID) [PMID 26638075]; THEM6 (IntAct/BioGRID) [PMID 26638075]; TMEM199 (IntAct/BioGRID) [PMID 26638075].
EVC2 interacts with TMX1 (IntAct/BioGRID) [PMID 26638075]; TOR1AIP1 (IntAct/BioGRID) [PMID 26638075]; TRIM13 (IntAct/BioGRID) [PMID 26638075]; TTC1 (IntAct/BioGRID) [PMID 26638075]; UBE2J1 (IntAct/BioGRID) [PMID 26638075]; UBXN4 (IntAct/BioGRID) [PMID 26638075]; UNC45A (IntAct/BioGRID) [PMID 26638075]; VANGL1 (IntAct/BioGRID) [PMID 26638075]; VEZT (IntAct/BioGRID) [PMID 26638075]; VIRMA (BioGRID) [PMID 29507755]; VMA21 (IntAct/BioGRID) [PMID 26638075]; VRK2 (IntAct/BioGRID) [PMID 26638075]; YWHAH (IntAct/BioGRID) [PMID 26638075].